Organism: Homo sapiens
Source: CellMarker 2.0
Tissue: Peripheral blood
Condition: normal

Marker genes (81):
- LOC102723407 (immunoglobulin heavy variable 4-38-2-like): reported as IgA; experiment (PMID 29579044)
- CD19 (CD19 molecule): experiment (PMID 22925321, 29579044, 29610856)
- TNF (tumor necrosis factor): experiment (PMID 34824268)
- CD45RA: experiment (PMID 21906465)
- TCRvalpha24: experiment (PMID 21906465)
- CD68 (CD68 molecule): experiment (PMID 34718330)
- PSAP (prosaposin): experiment (PMID 34324441)
- F3 (coagulation factor III, tissue factor): reported as CD142; experiment (PMID 25799053)
- PDCD1 (programmed cell death 1): reported as PD-1; experiment (PMID 25799053)
- CREG1 (cellular repressor of E1A stimulated genes 1): experiment (PMID 34721400)
- CD38 (CD38 molecule): experiment (PMID 22925321, 29579044)
- MS4A7 (membrane spanning 4-domains A7): experiment (PMID 34950144, 35069521)
- MS4A1 (membrane spanning 4-domains A1): reported as CD20; experiment (PMID 22925321, 29579044)
- LYZ (lysozyme): experiment (PMID 33203837, 34324441, 34385315, 34697287, 34702946, 34950144, 35046942, 35069521)
- ITGA2 (integrin subunit alpha 2): experiment (PMID 26312867)
- IGKV2D-19 (immunoglobulin kappa variable 2D-19 (pseudogene)): reported as A12; experiment (PMID 34721400)
- CD4 (CD4 molecule): experiment (PMID 21906465)
- S100A9 (S100 calcium binding protein A9): experiment (PMID 32610077, 34385315, 34950144)
- C5AR1 (complement C5a receptor 1): reported as CD88; experiment (PMID 32610077)
- CD274 (CD274 molecule): reported as B7H1; experiment (PMID 25799053)
- SDC1 (syndecan 1): reported as CD138; experiment (PMID 22925321)
- ENPP3 (ectonucleotide pyrophosphatase/phosphodiesterase 3): reported as CD203c; experiment (PMID 22925321)
- ITGAX (integrin subunit alpha X): experiment (PMID 33815388)
- CEBPA (CCAAT enhancer binding protein alpha): experiment (PMID 34083792)
- ALOX5AP (arachidonate 5-lipoxygenase activating protein): experiment (PMID 34721400)
- TYROBP (transmembrane immune signaling adaptor TYROBP): experiment (PMID 34324441)
- NCR1 (natural cytotoxicity triggering receptor 1): experiment (PMID 26312867)
- CD40 (CD40 molecule): experiment (PMID 25799053)
- IGKV1D-22 (immunoglobulin kappa variable 1D-22 (pseudogene)): reported as A9; experiment (PMID 34721400)
- S100A8 (S100 calcium binding protein A8): experiment (PMID 32610077, 33296687, 34385315, 34721400, 35069521)
- GOS2: experiment (PMID 32610077)
- IL6R (interleukin 6 receptor): reported as CD126; experiment (PMID 22925321)
- S100A6 (S100 calcium binding protein A6): experiment (PMID 34324441)
- KLRD1 (killer cell lectin like receptor D1): reported as CD94; experiment (PMID 29610856)
- CD3: experiment (PMID 21906465, 26312867, 29579044, 29610856)
- CLU (clusterin): experiment (PMID 34721400)
- IgG: experiment (PMID 29579044)
- KLRC1 (killer cell lectin like receptor C1): reported as NKG2A; experiment (PMID 29610856)
- PECAM1 (platelet and endothelial cell adhesion molecule 1): reported as CD31; experiment (PMID 34083792)
- KIT (KIT proto-oncogene, receptor tyrosine kinase): reported as CD117; experiment (PMID 26312867)
- FCGR2A (Fc gamma receptor IIa): reported as CD32; experiment (PMID 25799053, 34054824)
- NCAM1 (neural cell adhesion molecule 1): reported as CD56; experiment (PMID 20371919, 26312867, 29610856)
- CST3 (cystatin C): experiment (PMID 34324441, 34697287, 35046942)
- ITGAM (integrin subunit alpha M): experiment (PMID 33296687)
- CD36 (CD36 molecule (CD36 blood group)): experiment (PMID 34054824)
- TNFRSF1B (TNF receptor superfamily member 1B): reported as TNFR2; experiment (PMID 25799053)
- KIR2DS1 (killer cell immunoglobulin like receptor, two Ig domains and short cytoplasmic tail 1): experiment (PMID 26312867)
- CD22 (CD22 molecule): experiment (PMID 22925321)
- CD163 (CD163 molecule): experiment (PMID 34721400)
- CD8A (CD8 subunit alpha): reported as CD8; experiment (PMID 21906465)
- FCGR1A (Fc gamma receptor Ia): reported as CD64; experiment (PMID 25799053, 32610077, 34083792)
- CD80 (CD80 molecule): experiment (PMID 25799053)
- KLRB1 (killer cell lectin like receptor B1): reported as CD161; experiment (PMID 26312867)
- IL1B (interleukin 1 beta): experiment (PMID 34824268)
- CD86 (CD86 molecule): experiment (PMID 25799053)
- CSF3R (colony stimulating factor 3 receptor): experiment (PMID 34054824)
- CD2 (CD2 molecule): experiment (PMID 29610856)
- FGL2 (fibrinogen like 2): experiment (PMID 34950144)
- CXCR6 (C-X-C motif chemokine receptor 6): experiment (PMID 26312867)
- ITGA1 (integrin subunit alpha 1): reported as CD49a; experiment (PMID 26312867)
- B3GAT1 (beta-1,3-glucuronyltransferase 1): reported as CD57; experiment (PMID 26312867)
- CD14 (CD14 molecule): experiment (PMID 16836616, 1706877, 25799053, 29579044, 31354747, 32093753, 32610077, 33296687, 33677468, 33692781, 33815388, 33828550)
- VCAN (versican): experiment (PMID 32610077, 34721400)
- SELL (selectin L): reported as CD62L; experiment (PMID 21906465, 34721400)
- KIR2DL2 (killer cell immunoglobulin like receptor, two Ig domains and long cytoplasmic tail 2): reported as CD158b; experiment (PMID 26312867)
- SOD2 (superoxide dismutase 2): experiment (PMID 32610077)
- IL6 (interleukin 6): experiment (PMID 34824268)
- TCRvbeta11: experiment (PMID 21906465)
- OAZ1 (ornithine decarboxylase antizyme 1): experiment (PMID 34324441)
- CD27 (CD27 molecule): experiment (PMID 22925321, 29579044)
- A100A9: experiment (PMID 33296687)
- HLA-DR: experiment (PMID 25799053, 31354747, 34054824)
- S100A12 (S100 calcium binding protein A12): experiment (PMID 32610077)
- CCR2 (C-C motif chemokine receptor 2): experiment (PMID 32610077)
- KLRC2 (killer cell lectin like receptor C2): reported as NKG2C; experiment (PMID 26312867)
- PLAC8 (placenta associated 8): experiment (PMID 34721400)
- MNDA (myeloid cell nuclear differentiation antigen): experiment (PMID 34718330)
- FCGR3A (Fc gamma receptor IIIa): reported as CD16; experiment (PMID 20371919, 25799053, 26312867, 29610856, 32093753, 33677468, 34054824, 34702946, 34718330, 34721400, 35069521, 35095917)
- IL17RA (interleukin 17 receptor A): experiment (PMID 34054824)
- PTPRC (protein tyrosine phosphatase receptor type C): reported as CD45; experiment (PMID 25799053, 33692781)
- CCR7 (C-C motif chemokine receptor 7): experiment (PMID 21906465)

Cell type: Monocyte, Peripheral blood
Cell Ontology: CL:0000576
Papers: Electron microscopic study of receptor mediated endocytosis of a monoclonal antibody (RoMo-1) against the surface marker CD 14 of human monocytes. Acta histochemica. Supplementband 1990 (PMID 1706877) | Preeclampsia activates circulating immune cells with engagement of the NF-kappaB pathway. American journal of reproductive immunology (New York, N.Y. : 1989) 2006 (PMID 16836616) | Elevation of CD56brightCD16- lymphocytes in MDR pulmonary tuberculosis. Iranian journal of immunology : IJI 2010 (PMID 20371919) | [Differences between CD3+TCRvalpha24+ NKT cell and CD3+TCRvbeta11+ NKT cell in PBMC]. Xi bao yu fen zi mian yi xue za zhi = Chinese journal of cellular and molecular immunology 2011 (PMID 21906465) | The majority of allergen-specific IgE in the blood of allergic patients does not originate from blood-derived B cells or plasma cells. Clinical and experimental allergy : journal of the British Society for Allergy and Clinical Immunology 2012 (PMID 22925321) | A method for identification and analysis of non-overlapping myeloid immunophenotypes in humans. PloS one 2015 (PMID 25799053) | Natural killer cell maturation markers in the human liver and expansion of an NKG2C+KIR+ population. Lancet (London, England) 2015 (PMID 26312867) | Suppressed plasmablast responses in febrile infants, including children with Kawasaki disease. PloS one 2018 (PMID 29579044)
